# TCFL5 (transcription factor like 5)

Organism: Homo sapiens
Source: ChEA3 tissue library, urinary
Content: genes co-expressed with the factor in samples of this tissue

Co-expressed genes (300):
ATP5MF-PTCD1, DOLPP1, FANCE, ENTR1, ORC1, USP39, PLK1, BORA, CDCA5, MCM4, CDCA4, ZNF212, AURKA, IRAK1, PRRT4, GEMIN4, PYCR2, KIF2C, RCC1, WDR5, B4GALT2, TFDP1, SMG8, PRPF4, EIF4G1,
NDOR1, ZFP64, INCENP, POLD1, CEP72, MCM2, TCOF1, NELFB, FUBP3, TWNK, HROB, THOP1, TACC3, MTFR2, NCAPG2, DNAAF5, MASTL, E2F1, DCLRE1B, UNG, CAD, MARS1, TAF5L, HASPIN, NDC1,
ADISSP, DDIAS, ZNF696, SACK1D, WNT10B, NLE1, SLC1A5, CDC25C, RACGAP1, SAE1, MAP6D1, RUMY4, DTL, ELK1, RUMY1, ARMC6, PAQR4, CSE1L, CABLES2, PCGF6, SKA3, CHAF1A, DSN1, CENPA, BYSL,
ESPL1, CDC6, KIF20A, MCIDAS, MCM7, TPX2, DNAAF3, ADCY3, KIF4A, FRAT2, AARS2, PUSL1, PPP2R5D, MCM6, GRK6, TIMELESS, EIF3B, GEMIN8P4, ZMYND19, NUP205, XPOT, UCK2, MYBL2, NUP188, TSSK5P,
TRIP13, NAT10, ERCC6L, NOLC1, MCMBP, MRGBP, NOC2L, UBE3C, BTF3L4P2, GTPBP3, KNSTRN, LRR1, DPH2, CPOX, TMEM250, DAXX, ZWINT, GMEB2, YARS1, FARSA, RUVBL2, MTA2, MTHFD2, SAAL1, SLC7A1,
NUP93, LRWD1, TCF19, CDCA7, TTLL12, DHX37, LLGL1, TP73, BIRC5, RRM1, SSRP1, TARS1, GTF3C4, C9orf40, ALDH18A1, KATNB1, CDC45, RAET1K, HMMR, GTSE1, PRIM1, PSMD3, YTHDF1, IARS2, CEP85,
UBE2O, DSCC1, AEN, RUMY2, XRCC3, PDCD2L, RAD54L, PREP, CCNB1, BUB3, ELL3, ASF1B, SENP3, TTK, OCRL, RANGAP1, EXO1, MANEAL, LAS1L, FEN1, WDHD1, TRAIP, TAF5, INTS14, RIMS4,
KIF23, NCAPD3, CENPQ, NOP2, UBE2C, RNF220, ULBP3, CKAP2, UBL4A, LMNB2, CTPS1, JPH1, NCAPH, THOC3, POLE3, C10orf95, MELK, BCL2L12, DDX54, TBL3, XPO5, GTF3C5, TIGD3, BUB1B, CCNB2,
CDK1, NCAPD2, PES1, CCNA2, TOP1MT, RHOQP1, TSR1, OTX1, PRMT5, RFC2, STIP1, NKX3-2, REXO4, CDCA2, IMPDH1, LMNB1, AURKB, QSOX2, ABCF2, EDC3, DLX1, XRCC6, DCLRE1A, DARS2, PRC1,
SNAP47, XPO6, ISL2, NOC4L, SAPCD2, MCM3, RNASEH2A, CDC7, IARS1, CDT1, CKAP5, RFC5, DEPDC1, CCT3, NCAPG, RP11-216L13.21, EPRS1, RFXAP, WRAP73, PYGL, KRI1, CDCA8, JPH3, TOB2P1, NADK,
FTSJ1, FANCG, AIRIM, PCNA, ZWILCH, POLA2, VARS1, POC1A, CDKN3, PAICS, NPAS1, GNL3LP1, NCAPH2, INTS7, EFNA3, UBE2T, GINS1, ENTREP3, ZNF473, RMI2, UBE2S, KPNA2, RPA1, CENPH, SIGMAR1,
SNAPC4, THAP10, EN2, DLX4, PPAN, PRMT1, DIRAS1, ADCK2, ELP1, PKMYT1, CENPO, CDC25A, POLE2, RHBDL3, STIL, MAD2L1, KIF11, CCT7, LIN9, EXOSC5, RAVER1, ZNF887P, GART, BUB1, ADORA2B
